Reynolds syndrome
Homo sapiens, Enrichr library Rare Diseases AutoRIF Gene Lists

Set type: genes associated with a disease
Resource: https://amp.pharm.mssm.edu/geneshot/

Genes (272):
BRCA1, EMD, ITGB8, ATM, WASF2, TIMP3, CD28, DAO, APC, CFH, CCL3, PML, ZDHHC21, FAS, PTS, FLT3, STC1, HGF, NAV1, ADIPOR2, APOE, SERPINE1, BRCA2, SREBF1, SIRT1,
SMS, SMAD4, ADIPOR1, PAH, RET, SRD5A2, IGF1, MSC, VEGFA, IRF6, BBC3, RARA, CRP, HARS1, GAMT, MUSK, MOK, AHR, SAP130, CXCR2, GAA, CHAT, C3, CACNA1H, GZMA,
MAP2K1, S100A4, ZMPSTE24, TRIM11, IGF1R, C9, TNFRSF4, MMP9, LEPR, STAR, IL18, CCR5, RAN, KCNH6, EGF, CYP3A5, MPO, CA3, S100B, REN, BCR, C5, KIR3DL1, PPP1R1B, TEK,
LBR, AKT1, BRAF, PCDH15, ERG, ARVCF, GRM5, AIDA, MINPP1, MIP, SNRPN, ADH1B, CXCL9, MTHFR, PTPN11, GALT, SLC6A8, SOX10, IL5, IL21, CD69, CA1, ANK2, PTTG1IP, IL11,
NR4A1, TNFSF13B, NFE2L2, ADIPOQ, PDCD1, APP, RIPK4, GALE, CDKN2A, PIGN, FH, ETS2, PRKN, AKAP12, PRDM1, ALMS1, TRIM5, FBH1, TST, PIP, IL2, SCN5A, DST, ADH1C, SOX9,
PTH, NOS2, ITCH, JAM2, TERT, SCD, PGF, USH1C, GATM, POR, STXBP1, CRKL, TGFB1, CD4, RAD51, CDH23, CFD, CTLA4, CYP3A4, PMS2, SARS1, OVOL1, NMS, OMD, MKI67,
SLC26A4, APOA1, CCL4, GPI, POLE, BOD1, PPCS, FOXO3, INHBC, MUTYH, MYCN, RAD50, TNFSF14, BACE1, TAT, MSH2, SRC, GZMB, GRHL3, AVIL, CBLIF, HP, PAX3, CCN1, PTMS,
TLE5, ZMYM2, MYC, F3, SHBG, FOXP3, FMR1, KIT, PGD, TNF, FGFR1, NODAL, CAD, SCGB1A1, NGF, RIOX2, AREG, ADAMTS1, DRD3, VWF, CD40, CCL2, LMNB2, MEN1, POMC,
DBP, CA2, DHH, TAFAZZIN, HEBP1, KCNH2, ATR, PTEN, KCNH1, KRAS, ARHGEF1, BDNF, NF1, LMNB1, KCNQ1, MAL, ITGB3, EFS, INSR, PNKP, NPS, SLC19A3, STAT2, TWIST1, ACE,
SLC19A2, FEV, GDNF, RO60, HBA1, PALB2, POLI, TANK, PGP, MPI, MAP2K2, LBP, GADD45A, SELL, PIF1, IL10, CHEK2, HRAS, BLM, B2M, PCNA, MVP, AFP, AIP, MLH1,
STX2, MSH6, LMNA, FGL2, DNA2, DR1, SKI, PCSK9, PTER, FTO, M6PR, PFAS, SHH, IGF2R, SRY, KY, APOB, SHOC2, NIN, PIGV, PCDHA9, RHO
